Organism: Homo sapiens
Source: miEAA, miRTarBase mature

microRNAs (17):
hsa-miR-6734-3p hsa-miR-6501-3p hsa-miR-9-5p hsa-miR-519d-5p hsa-miR-2278 hsa-miR-6772-3p hsa-miR-1260a hsa-miR-1260b hsa-miR-543 hsa-miR-7161-5p hsa-miR-548u hsa-miR-335-5p hsa-miR-3156-3p hsa-miR-7112-5p hsa-miR-3667-3p hsa-miR-188-3p hsa-miR-15a-5p

microRNA set: MN1
